Organism: Homo sapiens
Source: miEAA, GO Annotations indirect mature

microRNAs (252):
hsa-let-7b-5p, hsa-miR-101-3p, hsa-miR-106a-5p, hsa-miR-106b-5p, hsa-miR-1200, hsa-miR-122-5p, hsa-miR-1244, hsa-miR-1255a, hsa-miR-1255b-5p, hsa-miR-1268a, hsa-miR-1268b, hsa-miR-128-3p, hsa-miR-129-5p, hsa-miR-1307-3p, hsa-miR-130a-3p, hsa-miR-130b-3p, hsa-miR-132-3p, hsa-miR-142-5p, hsa-miR-143-3p, hsa-miR-143-5p, hsa-miR-1470, hsa-miR-154-3p, hsa-miR-15b-5p, hsa-miR-17-5p, hsa-miR-181a-5p,
hsa-miR-181b-2-3p, hsa-miR-181b-3p, hsa-miR-181b-5p, hsa-miR-185-3p, hsa-miR-18b-3p, hsa-miR-193b-5p, hsa-miR-196a-5p, hsa-miR-196b-3p, hsa-miR-196b-5p, hsa-miR-197-3p, hsa-miR-199a-3p, hsa-miR-19a-3p, hsa-miR-19b-3p, hsa-miR-204-5p, hsa-miR-20a-5p, hsa-miR-20b-5p, hsa-miR-211-5p, hsa-miR-2110, hsa-miR-214-3p, hsa-miR-216b-5p, hsa-miR-224-5p, hsa-miR-28-5p, hsa-miR-296-3p, hsa-miR-301a-3p, hsa-miR-301b-3p,
hsa-miR-30a-5p, hsa-miR-30c-5p, hsa-miR-3119, hsa-miR-3135b, hsa-miR-3150a-3p, hsa-miR-3150b-3p, hsa-miR-3157-3p, hsa-miR-3157-5p, hsa-miR-3170, hsa-miR-3183, hsa-miR-320a-3p, hsa-miR-320b, hsa-miR-329-3p, hsa-miR-335-5p, hsa-miR-34a-5p, hsa-miR-34b-3p, hsa-miR-34c-5p, hsa-miR-3605-5p, hsa-miR-3609, hsa-miR-3614-3p, hsa-miR-3616-5p, hsa-miR-3649, hsa-miR-3652, hsa-miR-3666, hsa-miR-3672,
hsa-miR-3674, hsa-miR-3692-5p, hsa-miR-370-3p, hsa-miR-371b-3p, hsa-miR-375-3p, hsa-miR-378a-3p, hsa-miR-3927-3p, hsa-miR-3927-5p, hsa-miR-3936, hsa-miR-423-3p, hsa-miR-424-5p, hsa-miR-4252, hsa-miR-4253, hsa-miR-4261, hsa-miR-4271, hsa-miR-4279, hsa-miR-4286, hsa-miR-4287, hsa-miR-4295, hsa-miR-4297, hsa-miR-4301, hsa-miR-4324, hsa-miR-4420, hsa-miR-4430, hsa-miR-4433a-3p,
hsa-miR-4438, hsa-miR-4469, hsa-miR-448, hsa-miR-449a, hsa-miR-449b-3p, hsa-miR-450a-2-3p, hsa-miR-4514, hsa-miR-451a, hsa-miR-451b, hsa-miR-454-3p, hsa-miR-454-5p, hsa-miR-4638-5p, hsa-miR-4639-3p, hsa-miR-4643, hsa-miR-4667-3p, hsa-miR-4675, hsa-miR-4685-3p, hsa-miR-4689, hsa-miR-4691-3p, hsa-miR-4691-5p, hsa-miR-4692, hsa-miR-4695-3p, hsa-miR-4703-3p, hsa-miR-4708-5p, hsa-miR-4723-3p,
hsa-miR-4725-3p, hsa-miR-4731-5p, hsa-miR-4732-5p, hsa-miR-4741, hsa-miR-4761-3p, hsa-miR-4768-3p, hsa-miR-4770, hsa-miR-4784, hsa-miR-4795-5p, hsa-miR-4796-3p, hsa-miR-483-5p, hsa-miR-487a-3p, hsa-miR-492, hsa-miR-494-3p, hsa-miR-497-5p, hsa-miR-498-5p, hsa-miR-499a-3p, hsa-miR-499b-3p, hsa-miR-5000-5p, hsa-miR-5003-5p, hsa-miR-504-3p, hsa-miR-513a-5p, hsa-miR-5190, hsa-miR-519a-3p, hsa-miR-519b-3p,
hsa-miR-519c-3p, hsa-miR-519d-3p, hsa-miR-526b-3p, hsa-miR-544b, hsa-miR-548a-5p, hsa-miR-548ab, hsa-miR-548ad-5p, hsa-miR-548ae-5p, hsa-miR-548ah-5p, hsa-miR-548ak, hsa-miR-548am-5p, hsa-miR-548ap-5p, hsa-miR-548aq-5p, hsa-miR-548ar-5p, hsa-miR-548as-5p, hsa-miR-548au-5p, hsa-miR-548av-5p, hsa-miR-548ay-5p, hsa-miR-548b-5p, hsa-miR-548bb-5p, hsa-miR-548c-5p, hsa-miR-548d-5p, hsa-miR-548h-5p, hsa-miR-548i, hsa-miR-548j-5p,
hsa-miR-548k, hsa-miR-548l, hsa-miR-548o-5p, hsa-miR-548w, hsa-miR-548y, hsa-miR-550a-3p, hsa-miR-5581-5p, hsa-miR-5589-5p, hsa-miR-559, hsa-miR-5590-3p, hsa-miR-5693, hsa-miR-5698, hsa-miR-573, hsa-miR-584-5p, hsa-miR-585-3p, hsa-miR-6085, hsa-miR-6088, hsa-miR-624-5p, hsa-miR-6499-3p, hsa-miR-6507-5p, hsa-miR-6512-3p, hsa-miR-660-3p, hsa-miR-668-3p, hsa-miR-6720-5p, hsa-miR-6734-3p,
hsa-miR-6741-3p, hsa-miR-6758-5p, hsa-miR-6763-5p, hsa-miR-6769b-3p, hsa-miR-6773-3p, hsa-miR-6777-3p, hsa-miR-6780b-5p, hsa-miR-6786-3p, hsa-miR-6789-3p, hsa-miR-6791-3p, hsa-miR-6792-3p, hsa-miR-6808-3p, hsa-miR-6810-5p, hsa-miR-6813-5p, hsa-miR-6817-3p, hsa-miR-6829-3p, hsa-miR-6831-5p, hsa-miR-6832-5p, hsa-miR-6845-3p, hsa-miR-6846-3p, hsa-miR-6849-3p, hsa-miR-6853-5p, hsa-miR-6855-5p, hsa-miR-6856-5p, hsa-miR-6857-5p,
hsa-miR-6858-5p, hsa-miR-6859-3p, hsa-miR-6862-5p, hsa-miR-6864-3p, hsa-miR-6867-3p, hsa-miR-6869-5p, hsa-miR-6873-3p, hsa-miR-6883-3p, hsa-miR-6888-5p, hsa-miR-6893-3p, hsa-miR-6894-5p, hsa-miR-7-5p, hsa-miR-7110-3p, hsa-miR-7111-3p, hsa-miR-7113-3p, hsa-miR-7155-5p, hsa-miR-766-3p, hsa-miR-769-5p, hsa-miR-7856-5p, hsa-miR-7973, hsa-miR-8054, hsa-miR-873-3p, hsa-miR-889-3p, hsa-miR-9-3p, hsa-miR-92b-3p,
hsa-miR-93-3p, hsa-miR-93-5p

microRNA set: regulation of Golgi inheritance (GO:0090170)
